meiotic drive
Schizosaccharomyces pombe, Gene Ontology annotations

A biological process that results in the unequal transmission of alleles, haplotypes, or chromosomes from a parental genome to gametes. In the absence of meiotic drive, the two copies of each gene or chromosome in a diploid organism are transmitted to offspring with equal probability, whereas meiotic drive results in overrepresentation of the driving allele among the surviving products of meiosis.

Identifier: GO:0110134
Parent terms: is a reproductive process
Aspect: biological process
Evidence codes: EXP inferred from experiment; IDA direct assay; IEA electronic annotation; IMP mutant phenotype; ISM sequence model

Genes annotated directly (6):
- mug135 (protein mug135): involved in, IMP PMID:39485795
- wtf13 (wtf meiotic drive antidote Wtf13;wtf meiotic drive poison Wtf13): involved in, IMP PMID:30475921; IDA PMID:32790622; IEA
- wtf14 (wtf element Wtf14): involved in, ISM PMID:28631612
- wtf18 (wtf antidote-like meiotic drive suppressor Wtf18): involved in, IMP PMID:30475921; IEA
- wtf19 (wtf meiotic drive antidote Wtf19;wtf meiotic drive poison Wtf19): involved in, EXP PMID:32032353; IDA PMID:32032353; IEA
- wtf4 (wtf meiotic drive antidote Wtf4;wtf meiotic drive poison Wtf4): involved in, IMP PMID:28631612; IEA

Genes annotated directly: involved in, IEA (11):
wtf10, wtf16, wtf11, wtf9, wtf20, wtf5, wtf21, wtf7, wtf15, wtf25, wtf23
